Organism: Homo sapiens
Source: Harmonizome dataset DisGeNET Gene-Phenotype Associations
Set type: phenotype
Association: gene-phenotype associations curated from genetic association studies
Measurement: genetic association by data aggregation from genome-wide association and other genetic association studies

Genes (11):
CPLANE1, ECM1, FAM149B1, KIAA0753, KIF7, NEK1, OFD1, PDE6D, RBM10, TCTN3, TMEM216

Set: Tongue Nodules
Link: https://www.disgenet.org/browser/0/1/0/C0241438
